Icilin
Homo sapiens, DSigDB

Evidence: PubChem bioassay activity

Targets (3):
- EHMT2 (euchromatic histone lysine methyltransferase 2): Potency 18.8876 uM; Potency 50.1187 uM
- CYP2C19 (cytochrome P450 family 2 subfamily C member 19): Potency 6.3096 uM
- CYP2C9 (cytochrome P450 family 2 subfamily C member 9): Potency 1.0 uM
